# PMC3307061-onc2011301x21.xls-gene sets-Raouf Com Vs DifBa Up

Organism: Homo sapiens
Source: Enrichr library Rummagene signatures
Set type: gene sets mined from supplementary tables of open-access papers
Resource: https://rummagene.com/

Labelled up (123):
- EXO1 (exonuclease 1)
- MRPL33 (mitochondrial ribosomal protein L33)
- GGCX (gamma-glutamyl carboxylase)
- SON (SON DNA and RNA binding protein)
- FGFBP1 (fibroblast growth factor binding protein 1)
- FBXL6 (F-box and leucine rich repeat protein 6)
- CDT1 (chromatin licensing and DNA replication factor 1)
- ZMYND19 (zinc finger MYND-type containing 19)
- B3GNT3 (UDP-GlcNAc:betaGal beta-1,3-N-acetylglucosaminyltransferase 3)
- CRB3 (crumbs cell polarity complex component 3)
- AKAP8 (A-kinase anchoring protein 8)
- GRSF1 (G-rich RNA sequence binding factor 1)
- PAQR4 (progestin and adipoQ receptor family member 4)
- ATAD3B (ATPase family AAA domain containing 3B)
- JUND (JunD proto-oncogene, AP-1 transcription factor subunit)
- HNRNPCL1 (heterogeneous nuclear ribonucleoprotein C like 1)
- TNFRSF14 (TNF receptor superfamily member 14)
- STARD10 (StAR related lipid transfer domain containing 10)
- DENND2D (DENN domain containing 2D)
- JTB (jumping translocation breakpoint)
- DVL1 (dishevelled segment polarity protein 1)
- ARHGAP35 (Rho GTPase activating protein 35)
- PGP (phosphoglycolate phosphatase)
- CCL28 (C-C motif chemokine ligand 28)
- SLC6A14 (solute carrier family 6 member 14)
- DDX51 (DEAD-box helicase 51)
- HSD17B1 (hydroxysteroid 17-beta dehydrogenase 1)
- CYBA (cytochrome b-245 alpha chain)
- STAT6 (signal transducer and activator of transcription 6)
- RFC2 (replication factor C subunit 2)
- FOLR1 (folate receptor alpha)
- RABEP2 (rabaptin, RAB GTPase binding effector protein 2)
- MUC20 (mucin 20, cell surface associated)
- APOL2 (apolipoprotein L2)
- LRRC8E (leucine rich repeat containing 8 VRAC subunit E)
- ALDH5A1 (aldehyde dehydrogenase 5 family member A1)
- CCNE1 (cyclin E1)
- RPL23A (ribosomal protein L23a)
- SDC4 (syndecan 4)
- NOP53 (NOP53 ribosome biogenesis factor)
- SLC39A3 (solute carrier family 39 member 3)
- BIK (BCL2 interacting killer)
- MCM6 (minichromosome maintenance complex component 6)
- HJURP (Holliday junction recognition protein)
- ACOX3 (acyl-CoA oxidase 3, pristanoyl)
- SCAND1 (SCAN domain containing 1)
- SLTM (SAFB like transcription modulator)
- KIF18B (kinesin family member 18B)
- VPS26B (VPS26 retromer complex component B)
- HNRNPCL4 (heterogeneous nuclear ribonucleoprotein C like 4)
- USP22 (ubiquitin specific peptidase 22)
- OCEL1 (occludin/ELL domain containing 1)
- CRAT (carnitine O-acetyltransferase)
- BAMBI (BMP and activin membrane bound inhibitor)
- TMEM220 (transmembrane protein 220)
- SNORC (secondary ossification center associated regulator of chondrocyte maturation)
- MUL1 (mitochondrial E3 ubiquitin protein ligase 1)
- GCSH (glycine cleavage system protein H)
- DVL1P1 (dishevelled segment polarity protein 1 pseudogene 1)
- NBEAL2 (neurobeachin like 2)
- RGS2 (regulator of G protein signaling 2)
- SCGB2A1 (secretoglobin family 2A member 1)
- ALS2CL (ALS2 C-terminal like)
- FAM107A (family with sequence similarity 107 member A)
- HNRNPCL2 (heterogeneous nuclear ribonucleoprotein C like 2)
- ENG (endoglin)
- SCGB2A2 (secretoglobin family 2A member 2)
- ERBB3 (erb-b2 receptor tyrosine kinase 3)
- CAVIN3 (caveolae associated protein 3)
- SMAGP (small cell adhesion glycoprotein)
- GALK1 (galactokinase 1)
- KLK6 (kallikrein related peptidase 6)
- CUEDC2 (CUE domain containing 2)
- GGA2 (golgi associated, gamma adaptin ear containing, ARF binding protein 2)
- HNRNPC (heterogeneous nuclear ribonucleoprotein C)
- RNASEH2A (ribonuclease H2 subunit A)
- ATAD3A (ATPase family AAA domain containing 3A)
- LRR1 (leucine rich repeat protein 1)
- RHOF (ras homolog family member F, filopodia associated)
- BOLA1 (bolA family member 1)
- HEXA (hexosaminidase subunit alpha)
- NME3 (NME/NM23 nucleoside diphosphate kinase 3)
- CMTR1 (cap methyltransferase 1)
- TGM5 (transglutaminase 5)
- CENPM (centromere protein M)
- BSPRY (B-box and SPRY domain containing)
- MRPL23 (mitochondrial ribosomal protein L23)
- PIERCE1 (piercer of microtubule wall 1)
- HMGA1 (high mobility group AT-hook 1)
- EIF2B5 (eukaryotic translation initiation factor 2B subunit epsilon)
- DOCK5 (dedicator of cytokinesis 5)
- NEBL (nebulette)
- NOL3 (nucleolar protein 3)
- LY6D (lymphocyte antigen 6 family member D)
- ABHD17A (abhydrolase domain containing 17A, depalmitoylase)
- SNRNP70 (small nuclear ribonucleoprotein U1 subunit 70)
- PROM1 (prominin 1)
- RHPN2 (rhophilin Rho GTPase binding protein 2)
- SRSF10 (serine and arginine rich splicing factor 10)
- RIN3 (Ras and Rab interactor 3)
- PPP2R5D (protein phosphatase 2 regulatory subunit B'delta)
- TRAF7 (TNF receptor associated factor 7)
- EVA1C (eva-1 homolog C)
- GMDS (GDP-mannose 4,6-dehydratase)
- RHPN2P1 (rhophilin Rho GTPase binding protein 2 pseudogene 1)
- NCOR2 (nuclear receptor corepressor 2)
- PKMYT1 (protein kinase, membrane associated tyrosine/threonine 1)
- NCCRP1 (NCCRP1, F-box associated domain containing)
- FAM162A (family with sequence similarity 162 member A)
- GBGT1 (globoside alpha-1,3-N-acetylgalactosaminyltransferase 1 (FORS blood group))
- PKN3 (protein kinase N3)
- EVPL (envoplakin)
- H1-10 (H1.10 linker histone)
- TMEM160 (transmembrane protein 160)
- APOL1 (apolipoprotein L1)
- ALDH1A3 (aldehyde dehydrogenase 1 family member A3)
- MKI67 (marker of proliferation Ki-67)
- CS (citrate synthase)
- ELF3 (E74 like ETS transcription factor 3)
- MCRIP2 (MAPK regulated corepressor interacting protein 2)
- RHOT2 (ras homolog family member T2)
- HDHD5 (haloacid dehalogenase like hydrolase domain containing 5)
- ATAD3C (ATPase family AAA domain containing 3C)

Study: PMC3307061
